GO term: dopamine neurotransmitter receptor activity
Species: Drosophila melanogaster
Database: Gene Ontology annotations
Description: Combining with the neurotransmitter dopamine to initiate a change in cell activity.
Identifier: GO:0004952
Parent terms: is a postsynaptic neurotransmitter receptor activity
Child terms with annotated genes: dopamine neurotransmitter receptor activity, coupled via Gs (3); dopamine neurotransmitter receptor activity, coupled via Gi/Go (1)
Aspect: molecular function
Evidence codes: ISS sequence or structural similarity

Genes annotated directly (2):
- Dop1R1 (Dopamine 1-like receptor 1): enables, ISS PMID:10908591
- Dop1R2 (Dopamine 1-like receptor 2): enables, ISS PMID:10908591

Further genes annotated to more specific terms (2):
Dop2R, DopEcR
